# cell pole

Organism: Macaca mulatta
Source: Gene Ontology annotations
Aspect: cellular component
Evidence codes: IEA electronic annotation

Either of two different areas at opposite ends of an axis of a cell.

Genes annotated directly (2):
- ASTN2 (astrotactin 2): located in, IEA
- VANGL2 (VANGL planar cell polarity protein 2): located in, IEA

Further genes annotated to more specific terms (8):
DES, GNB5, GPR179, GRM6, LRIT3, RGS7, SLC32A1, SLC3A2

Identifier: GO:0060187
Parent terms: is a cellular anatomical structure
Child terms with annotated genes: apical pole of neuron (1); cell tip (7)
